# Angiotensin_II-stimulated_signaling_through_G_proteins_and_beta-arrestin

Organism: Mus musculus
Source: PANTHER Pathway, Enrichment Map gene sets
Note: members projected from human orthologs

Genes (33):
Agt, Agtr1a, Arrb1, Arrb2, Egr1, Elk1, Gnaq, Gnb1, Gnb2, Gnb3, Gnb4, Gnb5, Gng10, Gng11, Gng3, Gng4, Gng7, Gng8, Gngt2, Grk2, Grk3, Itpr1, Itpr2, Itpr3, Map2k1,
Map2k2, Mapk1, Mapk3, Plcb1, Plcb2, Plcb3, Prkca, Raf1

Identifier: P05911
